Organism: Homo sapiens
Source: Enrichr library GO Biological Process 2026
Set type: genes annotated to a Gene Ontology biological process
Resource: http://www.geneontology.org/

Genes (39):
SNCA, EGF, PTEN, ABHD17A, MTMR2, SNX12, NR1H2, NRG1, LILRB1, DDI2, MCTP1, ERBB3, LRSAM1, RAB7A, PRKD1, SCAMP5, SNX3, ITGAV, YRDC, EPHA3, OSR1, TRAT1, LGALS3, NR1H3, PPM1F,
STK39, ARL6IP5, PRKN, ABCA7, SFRP4, ITGB3, PACSIN3, CTTNBP2NL, RUBCN, CRYAA, SNX33, SYT11, CRYAB, PXK

Gene set: Negative Regulation of Transport (GO:0051051)
